GO term: amino-acid betaine catabolic process
Species: Mus musculus
Database: Gene Ontology annotations
Description: The chemical reactions and pathways resulting in the breakdown of any betaine, the N-trimethyl derivative of an amino acid.
Identifier: GO:0006579
Synonyms: betaine breakdown; betaine catabolic process; betaine catabolism; betaine degradation
Parent terms: is a amino-acid betaine metabolic process; is a modified amino acid catabolic process
Child terms with annotated genes: carnitine catabolic process (1)
Aspect: biological process
Evidence codes: IEA electronic annotation

Genes annotated directly (2):
- Bhmt (betaine-homocysteine methyltransferase): involved in, IEA
- Dmgdh (dimethylglycine dehydrogenase precursor): involved in, IEA

Further genes annotated to more specific terms (1):
Acadl
